Organism: Mus musculus
Source: MSigDB 2026.2.Mm, GO biological process

Members (198):
Ada, Adcy1, Adcy10, Adcy2, Adcy3, Adcy4, Adcy5, Adcy6, Adcy7, Adcy8, Adcy9, Adcyap1, Adcyap1r1, Adk, Adsl, Adss1, Adss2, Ak1, Ak2, Ak3, Ak4, Ak9, Aldoa, Ampd1, Ampd2,
Ampd3, Antkmt, Aprt, Atg5lrt, Atic, Atp5f1a, Atp5f1b, Atp5f1c, Atp5f1d, Atp5f1e, Atp5if1, Atp5mc1, Atp5mc2, Atp5mc3, Atp5me, Atp5mf, Atp5mg, Atp5pb, Atp5pd, Atp5pf, Atp5po, Atpsckmt, Bcl2l1, Bcl2l13, Cad,
Cartpt, Cda, Cmpk1, Cox11, Cox6b2, Ctps1, Ctps2, Dck, Dhodh, Dnajc30, Ednrb, Eno1, Entpd1, Fam210b, Fam3a, G6pd2, G6pdx, Gart, Gmpr, Gmpr2, Gmps, Gucy1a1, Gucy1a2, Gucy1b1, Gucy1b2,
Gucy2c, Gucy2d, Gucy2e, Gucy2f, Gucy2g, Guk1, Hnf1a, Hprt1, Il4, Impdh1, Impdh2, Ldhc, Ldhd, Letmd1, Lipa, Map2k1, mt-Atp6, mt-Atp8, mt-Nd1, mt-Nd2, mt-Nd3, mt-Nd4, mt-Nd4l, mt-Nd5, mt-Nd6,
Mthfd1, Myc, Ndufa1, Ndufa10, Ndufa11, Ndufa12, Ndufa13, Ndufa2, Ndufa3, Ndufa5, Ndufa6, Ndufa7, Ndufa8, Ndufa9, Ndufab1, Ndufb1, Ndufb10, Ndufb11, Ndufb2, Ndufb3, Ndufb4, Ndufb5, Ndufb6, Ndufb7, Ndufb8,
Ndufb9, Ndufc1, Ndufc2, Ndufs1, Ndufs2, Ndufs3, Ndufs4, Ndufs5, Ndufs6, Ndufs7, Ndufs8, Ndufv1, Ndufv2, Ndufv3, Nme1, Nme2, Nme3, Nme4, Nme5, Nme6, Nme7, Nme9, Nppa, Nppb, Nppc,
Npr1, Npr2, Npr3, Ntsr1, Nudt2, Ostn, Paics, Papss1, Papss2, Parp1, Pfas, Pid1, Pnp, Ppara, Ppat, Prkn, Prps1, Prps1l3, Prps2, Prpsap1, Prpsap2, Ptger2, Ptger3, Ptger4, Pth2,
Pygl, Rfk, Sdha, Sdhb, Sdhc, Sdhd, Slc25a12, Slc25a13, Sphk2, Stat3, Stoml2, Tafazzin, Tgfb1, Tmsb4x, Trem2, Uck1, Uck2, Uckl1, Umps, Upp1, Upp2, Uprt, Vcp

Gene list: GOBP_RIBOSE_PHOSPHATE_BIOSYNTHETIC_PROCESS
ribose phosphate biosynthetic process
Exact source: GO:0046390
